Organism: Homo sapiens
Source: miEAA, miRPathDB GO Cellular component mature

microRNAs (11):
hsa-miR-1-3p, hsa-miR-142-3p, hsa-miR-1537-3p, hsa-miR-30a-5p, hsa-miR-376a-5p, hsa-miR-4648, hsa-miR-4668-5p, hsa-miR-4727-3p, hsa-miR-601, hsa-miR-6165, hsa-miR-940

microRNA set: endoplasmic reticulum-Golgi intermediate compartment
